# FALNIDAMOL

Organism: Homo sapiens
Source: DGIdb

Targets (4):
- EGFR (epidermal growth factor receptor): inhibitor; ChEMBL, GuideToPharmacology, TTD
- ERBB2 (erb-b2 receptor tyrosine kinase 2): inhibitor; GuideToPharmacology
- GMNN (geminin DNA replication inhibitor): DTC
- YES1 (YES proto-oncogene 1, Src family tyrosine kinase): DTC
